# negative regulation of TORC2 signaling

Organism: Aspergillus nidulans FGSC A4
Source: Gene Ontology annotations
Aspect: biological process
Evidence codes: IEA electronic annotation

Any process that stops, prevents or reduces the frequency, rate or extent of TORC2 signaling.

Genes annotated directly (1):
- ANIA_05973 (serine/threonine protein kinase pkcB): involved in, IEA

Identifier: GO:1903940
Synonyms: down regulation of TORC2 signal transduction; down regulation of TORC2 signaling; down-regulation of TORC2 signal transduction; down-regulation of TORC2 signaling; downregulation of TORC2 signal transduction; downregulation of TORC2 signaling
Parent terms: is a negative regulation of TOR signaling; is a regulation of TORC2 signaling
Regulates: negatively regulates TORC2 signaling
